# NKX1-1 (NK1 homeobox 1)

Organism: Homo sapiens
Source: ChEA3 tissue library, prostate
Content: genes co-expressed with the factor in samples of this tissue

Co-expressed genes (300):
RP1-192P9.1, RP11-27G13.5, CTD-2538G9.3, RP13-34L8.8, RP6-166C19.22, RP1-197J16.1, AGPAT5P1, RP5-984P4.1, CDRT15P2, HMGN1P32, CTC-550B14.10, MTND4LP25, RPS23P4, OR10AK1P, IGKV2D-19, IGKV1-35, RP13-359K18.1, MTCO2P3, RP11-344N17.11, EIF4EBP2P3, RP11-144A16.4, RP5-1014O16.10, WBP1LP3, RP11-543F8.3, RP11-726G23.8,
RP11-433B3.1, KRTAP19-2, LL22NC03-84E4.11, TRAJ58, RP11-359P18.8, IGLVIV-64, OR7H2P, IGKV3-25, TRMT112P1, RP11-492L8.1, CT47A10, CT47A2, CT47A3, CT47A4, CT47A5, CT47A8, CT47A9, AC027124.3, RP11-373F14.2, RP11-19P22.3, RP6-166C19.16, RP11-75A5.1, RP11-561G1.3, IGHVII-67-1, RP11-390C19.1,
RP11-651H2.1, VN1R105P, AC097463.2, AC005042.1, AC006499.9, AC008622.1, AC010518.2, AC011380.1, AC012363.1, AC016734.1, AC018902.1, AC022210.1, AC026449.1, AC055866.1, AC069499.1, AC073130.2, AC104581.1, AC105009.1, AC126407.1, AL049872.1, AL135842.1, AL138751.1, AL158839.1, AL356135.1, AP001888.1,
CH17-184J24.2, CR759815.1, CR847794.1, CTD-2057D4.2, DASS-397D15.5, GU182339.6, GU182343.5, GU182343.7, GU182351.11, GU182351.6, GU182352.6, GU182354.3, GU182354.5, GU182358.3, HLA-N, IGHD1-1, IGHD1-14, IGHD1-20, IGHD1-26, IGHD1-7, IGHD1OR15-1A, IGHD1OR15-1B, IGHD2-21, IGHD3-22, IGHD4-11,
IGHD4-17, IGHD4-23, IGHD4-4, IGHD4OR15-4A, IGHD4OR15-4B, IGHD5-12, IGHD5-18, IGHD5-24, IGHD5-5, IGHD5OR15-5A, IGHD5OR15-5B, IGHD6-13, IGHD6-19, IGHD6-25, IGHD6-6, IGHD7-27, IGHV1OR16-2, IGHVIII-22-2, KRTAP9-11P, NMTRS-TGA3-1, RP1-66C13.2, RP11-145M9.2, RP11-147B8.3, RP11-157B13.10, RP11-23E10.5,
RP11-324E6.8, RP11-395E19.5, RP11-467N20.8, RP11-564H18.1, RP11-586K12.7, RP5-1174J21.1, RP6-166C19.17, RP6-166C19.18, RP6-166C19.20, RP6-166C19.23, TEX28P1, TEX28P2, TRBD1, TRDD1, TRDD2, TRDD3, TRIM60P10Y, WI2-1043J20.1, XXBAC-BCX105G6.11, CH17-184J24.5, RP6-166C19.12, RP6-166C19.13, RP6-166C19.15, RP6-166C19.19, RP6-166C19.21,
AC063956.1, AC063956.2, RP11-295P22.3, RP11-441G8.1, IGHD2-15, TSPY16P, IGHVIII-25-1, RP11-366N18.5, IGHD2-2, AC007322.5, PNPLA4P1, RP11-1437A8.2, RP13-77O11.12, RP11-529J17.5, BRK1P2, RP11-2P2.1, RP11-144A16.5, SLC25A1P2, CTD-3216D2.4, RP11-536P16.8, USP9YP24, RP11-373F14.1, AC008641.1, REXO1L5P, ELOCP4,
AC137675.1, AC008746.9, RP11-139F9.1, IGHVIII-67-2, CYP2C60P, RP11-12K11.1, IGHD2-8, AC010154.2, RP11-419M24.2, TRDJ1, TRDJ4, RPL22P5, TRAPPC2P8, RP11-299H22.4, RP1-107N3.2, IGLVI-20, RP11-782K4.1, NDUFA5P7, MTND3P24, GPM6BP3, RP1-142O9.2, AC006335.10, DEFB114, MRPS5P3, AC010086.5,
RP11-167P23.2, KRT18P53, LCE3B, CTD-2579N5.4, MTND5P22, RP11-44I10.5, KB-288A10.19, SNRPGP7, RP11-42I10.3, RP11-56L13.6, AE000659.41, RP11-408E5.8, RP1-66C13.1, AC087651.1, RP11-213N20.1, RP1-269O5.3, RP11-759A9.2, RP11-390F10.3, ARAFP3, RP11-726G23.6, AC078974.2, DEFB133, ABC9-43961700F1.1, IGHV8-51-1, RPS28P1,
AC017019.1, RP11-484M3.5, RP13-483F6.2, RP11-467N20.6, MTCYBP6, RAB28P1, DEFB117, GU182357.6, RP11-474O21.2, RP11-79C6.1, MED13P1, OR8I4P, TSPY24P, AL162426.1, RP11-147B8.2, RP11-407A16.8, RP6-14C6.3, RP5-1021I20.7, REXO1L9P, RP1-197O17.3, RP11-552J9.13, AC013442.1, RP11-811J10.1, RP1-37N7.7, RP11-552E4.5,
RP11-536P16.4, RP11-617O8.1, AC006133.7, RP11-435I10.6, RP11-485B17.12, RPS29P25, RP11-774G5.1, RAC1P8, GS1-345D13.1, RP4-608O15.4, TSPY18P, TSPY19P, AC006445.1, RP11-626K17.2, GU182339.12, GU182347.12, CTD-2526A2.6, AL133475.1, RP11-164O23.5, RP11-429G17.2, RP11-1437A8.7, RP11-23E10.7, AC114755.2, RP11-17E15.1, RP11-102D18.1,
RP11-463M14.1, RP11-575M4.1, IGKV3D-34, RP11-272G22.1, RP11-483E23.7, RP11-175M2.1, RPS29P28, RP11-105L10.1, AC090955.5, MTND4LP19, RP11-598G2.1, RP11-813B8.2, CYP3A137P, RP11-1J4.1, RP11-552E4.4, OR5BM1P, RP11-548K12.11, IGKV2D-10, RP11-25L5.2, RP11-435O11.5, RP5-1114G22.1, GU182352.4, RP11-161P17.2, LL22NC03-48A11.14, RPS29P24
